Organism: Homo sapiens
Source: DisGeNET, curated associations
Class: Neoplastic Process; Experimental Model of Disease

Associated genes (110):
- TP53 (tumor protein p53): score 0.50; CTD; 1 papers
- AFP (alpha fetoprotein): score 0.30; CTD; 1 papers
- ALAS2 (5'-aminolevulinate synthase 2): score 0.30; CTD; 1 papers
- APOA4 (apolipoprotein A4): score 0.30; CTD; 1 papers
- APOC2 (apolipoprotein C2): score 0.30; CTD; 1 papers
- FAS (Fas cell surface death receptor): score 0.30; CTD; 1 papers
- ATP7A (ATPase copper transporting alpha): score 0.30; CTD; 1 papers
- ATP7B (ATPase copper transporting beta): score 0.30; CTD; 1 papers
- BAK1 (BCL2 antagonist/killer 1): score 0.30; CTD; 1 papers
- CCND1 (cyclin D1): score 0.30; CTD; 1 papers
- BCL2 (BCL2 apoptosis regulator): score 0.30; CTD; 2 papers
- BCL2L1 (BCL2 like 1): score 0.30; CTD; 2 papers
- CD63 (CD63 molecule): score 0.30; CTD; 1 papers
- CDH1 (cadherin 1): score 0.30; CTD; 2 papers
- SLC31A1 (solute carrier family 31 member 1): score 0.30; CTD; 1 papers
- CP (ceruloplasmin): score 0.30; CTD; 1 papers
- CTNNB1 (catenin beta 1): score 0.30; CTD; 3 papers
- CYP1A2 (cytochrome P450 family 1 subfamily A member 2): score 0.30; CTD; 2 papers
- CYP2E1 (cytochrome P450 family 2 subfamily E member 1): score 0.30; CTD; 1 papers
- ENO2 (enolase 2): score 0.30; CTD; 1 papers
- F12 (coagulation factor XII): score 0.30; CTD; 1 papers
- FOXM1 (forkhead box M1): score 0.30; CTD; 1 papers
- GJB1 (gap junction protein beta 1): score 0.30; CTD; 1 papers
- GLUL (glutamate-ammonia ligase): score 0.30; CTD; 2 papers
- GRP (gastrin releasing peptide): score 0.30; CTD; 1 papers
- GSTP1 (glutathione S-transferase pi 1): score 0.30; CTD; 4 papers
- HGF (hepatocyte growth factor): score 0.30; CTD; 1 papers
- HRAS (HRas proto-oncogene, GTPase): score 0.30; CTD; 4 papers
- IL6 (interleukin 6): score 0.30; CTD; 1 papers
- JAK2 (Janus kinase 2): score 0.30; CTD; 1 papers
- KDR (kinase insert domain receptor): score 0.30; CTD; 1 papers
- KRAS (KRas proto-oncogene, GTPase): score 0.30; CTD; 1 papers
- MET (MET proto-oncogene, receptor tyrosine kinase): score 0.30; CTD; 1 papers
- MFGE8 (milk fat globule EGF and factor V/VIII domain containing): score 0.30; CTD; 1 papers
- CXCL9 (C-X-C motif chemokine ligand 9): score 0.30; CTD; 1 papers
- MMP2 (matrix metallopeptidase 2): score 0.30; CTD; 1 papers
- MYC (MYC proto-oncogene, bHLH transcription factor): score 0.30; CTD; 3 papers
- PRDX1 (peroxiredoxin 1): score 0.30; CTD; 1 papers
- PML (PML nuclear body scaffold): score 0.30; CTD; 1 papers
- PPAT (phosphoribosyl pyrophosphate amidotransferase): score 0.30; CTD; 1 papers
- MAPK1 (mitogen-activated protein kinase 1): score 0.30; CTD; 1 papers
- MAPK3 (mitogen-activated protein kinase 3): score 0.30; CTD; 1 papers
- RB1 (RB transcriptional corepressor 1): score 0.30; CTD; 1 papers
- CCL20 (C-C motif chemokine ligand 20): score 0.30; CTD; 1 papers
- SOX4 (SRY-box transcription factor 4): score 0.30; CTD; 1 papers
- SPP1 (secreted phosphoprotein 1): score 0.30; CTD; 1 papers
- SQLE (squalene epoxidase): score 0.30; CTD; 1 papers
- STAT3 (signal transducer and activator of transcription 3): score 0.30; CTD; 2 papers
- TEK (TEK receptor tyrosine kinase): score 0.30; CTD; 1 papers
- TGFA (transforming growth factor alpha): score 0.30; CTD; 1 papers
- TGFB1 (transforming growth factor beta 1): score 0.30; CTD; 1 papers
- TK1 (thymidine kinase 1): score 0.30; CTD; 1 papers
- TNF (tumor necrosis factor): score 0.30; CTD; 1 papers
- IKBKG (inhibitor of nuclear factor kappa B kinase regulatory subunit gamma): score 0.30; CTD; 1 papers
- SOCS1 (suppressor of cytokine signaling 1): score 0.30; CTD; 1 papers
- TNFRSF10B (TNF receptor superfamily member 10b): score 0.30; CTD; 1 papers
- TSC22D1 (TSC22 domain family member 1): score 0.30; CTD; 2 papers
- RGN (regucalcin): score 0.30; CTD; 1 papers
- NR1I3 (nuclear receptor subfamily 1 group I member 3): score 0.30; CTD; 3 papers
- RRAS2 (RAS related 2): score 0.30; CTD; 1 papers
- CCNDBP1 (cyclin D1 binding protein 1): score 0.30; CTD; 1 papers
- BBC3 (BCL2 binding component 3): score 0.30; CTD; 1 papers
- MPEG1 (macrophage expressed 1): score 0.30; CTD; 1 papers
- H19 (H19 imprinted maternally expressed transcript): score 0.30; CTD; 1 papers
- MIRLET7B (microRNA let-7b): score 0.30; CTD; 1 papers
- MIRLET7D (microRNA let-7d): score 0.30; CTD; 1 papers
- MIRLET7E (microRNA let-7e): score 0.30; CTD; 1 papers
- MIRLET7I (microRNA let-7i): score 0.30; CTD; 1 papers
- MIR10A (microRNA 10a): score 0.30; CTD; 1 papers
- MIR125A (microRNA 125a): score 0.30; CTD; 1 papers
- MIR145 (microRNA 145): score 0.30; CTD; 1 papers
- MIR18A (microRNA 18a): score 0.30; CTD; 1 papers
- MIR181C (microRNA 181c): score 0.30; CTD; 1 papers
- MIR183 (microRNA 183): score 0.30; CTD; 1 papers
- MIR186 (microRNA 186): score 0.30; CTD; 1 papers
- MIR195 (microRNA 195): score 0.30; CTD; 1 papers
- MIR200B (microRNA 200b): score 0.30; CTD; 1 papers
- MIR206 (microRNA 206): score 0.30; CTD; 1 papers
- MIR212 (microRNA 212): score 0.30; CTD; 1 papers
- MIR221 (microRNA 221): score 0.30; CTD; 1 papers
- MIR26B (microRNA 26b): score 0.30; CTD; 1 papers
- MIR301A (microRNA 301a): score 0.30; CTD; 1 papers
- MIR30A (microRNA 30a): score 0.30; CTD; 1 papers
- MIR30B (microRNA 30b): score 0.30; CTD; 1 papers
- MIR30D (microRNA 30d): score 0.30; CTD; 1 papers
- MIR30E (microRNA 30e): score 0.30; CTD; 1 papers
- MIR34A (microRNA 34a): score 0.30; CTD; 1 papers
- MIR98 (microRNA 98): score 0.30; CTD; 1 papers
- MIR99B (microRNA 99b): score 0.30; CTD; 1 papers
- MIR324 (microRNA 324): score 0.30; CTD; 1 papers
- MIR331 (microRNA 331): score 0.30; CTD; 1 papers
- MIR335 (microRNA 335): score 0.30; CTD; 1 papers
- MIR338 (microRNA 338): score 0.30; CTD; 1 papers
- MIR339 (microRNA 339): score 0.30; CTD; 1 papers
- MIR340 (microRNA 340): score 0.30; CTD; 1 papers
- MIR196B (microRNA 196b): score 0.30; CTD; 1 papers
- MIR383 (microRNA 383): score 0.30; CTD; 1 papers
- MIR429 (microRNA 429): score 0.30; CTD; 1 papers
- MIR409 (microRNA 409): score 0.30; CTD; 1 papers
- MIR181D (microRNA 181d): score 0.30; CTD; 1 papers
- MIR505 (microRNA 505): score 0.30; CTD; 1 papers
- MIR483 (microRNA 483): score 0.30; CTD; 1 papers
- MIR539 (microRNA 539): score 0.30; CTD; 1 papers
- MIR598 (microRNA 598): score 0.30; CTD; 1 papers
- MIR92B (microRNA 92b): score 0.30; CTD; 1 papers
- MIR652 (microRNA 652): score 0.30; CTD; 1 papers
- MIR671 (microRNA 671): score 0.30; CTD; 1 papers
- MIR300 (microRNA 300): score 0.30; CTD; 1 papers
- MIR708 (microRNA 708): score 0.30; CTD; 1 papers
- MIR760 (microRNA 760): score 0.30; CTD; 1 papers

Disease: Experimental Hepatoma
UMLS: C0086404
